Interleukin-1 processing
Homo sapiens, Harmonizome dataset Reactome Pathways 2014

Link: http://www.reactome.org/PathwayBrowser/#/R-HSA-448706
Set type: pathway

Genes (7):
CASP1 IL18 IL1A IL1B NFKB1 NFKB2 RELA
